# cone-rod dystrophy 9

Organism: Caenorhabditis elegans
Source: Alliance of Genome Resources disease annotations
Evidence codes: IEA electronic annotation

A cone-rod dystrophy that has material basis in homozygous or compound heterozygous mutation in the ADAM9 gene on chromosome 8p11.

Associated genes (1):
- adm-2 (Disintegrin and metalloproteinase domain-containing protein adm-2): implicated via orthology, IEA based on ADAM9 (Hsa), Adam9 (Mmu)

Identifier: DOID:0111020
Synonyms: ADAM9-related condition; CORD9
Parent terms: is a cone-rod dystrophy
